GO term: cell leading edge cell cortex
Species: Drosophila melanogaster
Database: Gene Ontology annotations
Description: The cell cortex of the leading edge of a cell.
Identifier: GO:1904269
Synonyms: cell cortex of cell leading edge; cell cortex of front of cell; cell cortex of leading edge of cell
Parent terms: is a cell cortex region; part of cell leading edge
Aspect: cellular component
Evidence codes: IDA direct assay

Genes annotated directly (1):
- step (steppke): located in, IDA PMID:28736167
